Structure: AMshR
Species: Caenorhabditis elegans
Database: Alliance of Genome Resources curated wild-type expression
Description: Embryonic cell of pedigree ABpraapaapp, amphid sheath cell, right.
Identifier: WBbt:0003933
Synonyms: ABpraapaapp
Parent terms: is a amphid sheath cell; is a embryonic cell; part of amphid right sensillum

Genes expressed here (25):
- rig-3 (Neuronal immunoglobulin domain-containing protein rig-3): (Nematoda Life Stage, in situ reporter) PMID:19341471
- pezo-1 (Piezo-type mechanosensitive ion channel component 1): (Nematoda Life Stage, in situ reporter) PMID:35100363
- nas-11 (Zinc metalloproteinase nas-11): (Nematoda Life Stage, in situ reporter) PMID:20109220
- toh-1 (Zinc metalloproteinase nas-26): (Nematoda Life Stage, in situ reporter) PMID:20109220
- unc-73 (CRAL-TRIO domain-containing protein;DH domain-containing protein;Rho guanine nucleotide exchange factor 26;Triple functional domain protein): (Nematoda Life Stage, in situ reporter) PMID:9529254
- inx-12 (Innexin-12): (Nematoda Life Stage, in situ reporter) PMID:19621339
- unc-71 (Disintegrin and metalloproteinase domain-containing protein unc-71): (Nematoda Life Stage, immunohistochemistry) PMID:8970152
- spig-11 (DUF19 domain-containing protein): (Nematoda Life Stage, in situ reporter) PMID:18701922
- clh-1 (CBS domain-containing protein): (Nematoda Life Stage, in situ reporter) PMID:26674864
- dab-1 (PID domain-containing protein): (Nematoda Life Stage, in situ reporter) PMID:14630941
- srh-270 (Serpentine Receptor, class H): (Nematoda Life Stage, in situ reporter) PMID:29293491
- acd-1 (DEgenerin Like): (Nematoda Life Stage, in situ reporter) PMID:18701922
- hlh-29 (BHLH domain-containing protein): (Nematoda Life Stage, in situ reporter) PMID:17258327
- ztf-16 (Zinc finger protein ztf-16): (Nematoda Life Stage, in situ reporter) PMID:22298710
- daf-6 (SSD domain-containing protein): (Nematoda Life Stage, in situ reporter) PMID:15935778
- ant-1.4 (ADP/ATP translocase): (Nematoda Life Stage, in situ reporter) PMID:18498090
- nsy-7 (Transcription factor nsy-7): (Nematoda Life Stage, in situ reporter) PMID:19204119
- ced-7 (ABC transporter ced-7;ABC transporter domain-containing protein): (Nematoda Life Stage, immunohistochemistry) PMID:9635425
- dpy-31 (Zinc metalloproteinase dpy-31): (Nematoda Life Stage, in situ reporter) PMID:20109220
- inx-5 (Innexin-5): (Nematoda Life Stage, in situ reporter) PMID:19621339
- nas-31 (Zinc metalloproteinase nas-31): (Nematoda Life Stage, in situ reporter) PMID:20109220
- grl-28 (Ground-like domain-containing protein): (Nematoda Life Stage, in situ reporter) PMID:17076889
- inx-13 (Innexin): (Nematoda Life Stage, in situ reporter) PMID:19621339
- pps-1 (Sulfate adenylyltransferase): (Nematoda Life Stage, in situ reporter) PMID:16497669
- pst-1 (Adenosine 3'-phospho 5'-phosphosulfate transporter 1): (Nematoda Life Stage, in situ reporter) PMID:20529843
